Organism: Mus musculus
Source: miEAA, GO Annotations indirect mature

microRNAs (7):
mmu-miR-329-3p mmu-miR-340-5p mmu-miR-3473c mmu-miR-362-3p mmu-miR-466f-3p mmu-miR-466i-3p mmu-miR-466q

microRNA set: chemorepulsion involved in interneuron migration from the subpallium to the cortex (GO:0021842)
